Organism: Xenopus laevis
Source: Gene Ontology annotations
Aspect: biological process
Evidence codes: IEA electronic annotation

Genes annotated directly (1):
- celsr2.L (cadherin EGF LAG seven-pass G-type receptor 2 L homeolog): acts upstream of or within, IEA

GO term: post-embryonic appendage morphogenesis
The process, occurring after embryonic development, by which the anatomical structures of an appendage are generated and organized. An appendage is an organ or part that is attached to the trunk of an organism, such as a limb or a branch.
Identifier: GO:0035120
Parent terms: is a post-embryonic animal morphogenesis; is a appendage morphogenesis
